# ZNF772 (zinc finger protein 772)

Organism: Homo sapiens
Source: ChEA3 tissue library, osteoblast
Content: genes co-expressed with the factor in samples of this tissue

Co-expressed genes (300):
ZBED6, SLC30A7, ZNF805, AC092881.1, TECRL, GCSAML, TTC34, AC000367.1, DSE, RP11-317B17.4, TIGD1, RP11-484L7.2, KLHL11, TCP11L2, BIRC6, UBR5, BRWD1, ACOX1, ZNF484, FAM151B, TBL1XR1, ZSCAN31, KIAA0825, ATL3, SMG1P1,
AP000769.1, SMG1P3, ZNF717, ANKRD36, HSPD1P11, PARGP1, ANKRD36C, ILF2P1, ZSCAN23, GXYLT2, RP11-274B21.1, ZNF782, CATSPERT, FRS2, KDM5A, BICC1, APPBP2, CSPG4P11, PAPOLG, ZNF451, SETX, ATM, SHOC1, BMS1P22, CCDC144CP,
RP11-453N18.1, ZNF460, BLTP1, DUTP7, HIPK3, HLA-Z, RP4-777G9.1, RP11-410C4.2, HERC1, ICA1L, ELOBP4, CFL1P3, HSBP1P1, H4C4, RAB37, GDAP2, CTD-2008O4.1, TAS2R9, RP11-277I20.2, RP11-176H8.1, RP11-3K24.3, PHB1P2, DAOA, USP34, CHCHD4P5,
SHPRH, SUMO2P14, DYRK1A, RPS16P5, AC005086.3, PDXDC2P, NFU1P2, SNRPGP18, RIMKLBP2, UHRF2P1, TRAPPC2P2, RP11-666A8.11, KCNJ13, RP11-272L13.4, ZBTB20, DENND4C, SLC25A47P1, ATAD2B, ZNF490, TAS2R30, AC004076.9, CCDC7, H4C2, RTL1, FBXW7,
MTRNR2L10, STON2, H2AC15, ARHGAP12, NBAS, PRDM5, H4C5, PGBD2, KLHL24, APLF, H2AC20, RP1-102G20.4, BMS1P7, POMK, H2AC21, RIMBP3C, CTB-159G17.4, AC004945.1, TMEM135, SNX13, RPS3AP42, DMXL1, AP000857.2, RP11-393I2.2, CEP85L,
CACUL1, RPL18P10, ZNF442, RP13-461N9.2, ATG2B, GPR22, RP11-81B10.2, RPS4XP5, PTEN, OR3D1P, RPS26P5, AC083875.2, DYNAP, CPLANE1, MAPK9, HECTD1, LRBA, PLCG2, PALS2, RP11-8L18.3, N4BP2, RNF169, CSNK1A1, DCDC2B, HLA-DPB2,
TENM4, HAPSTR1, DENND1B, TMEM14EP, MARK2P8, RPS26P21, VPS13C, ZNF776, RP11-795J1.2, TRAJ5, RP11-21M7.2, ZNF652, BNC2, AL358113.1, AC007327.6, RPL36AP48, AC074375.1, IPO8P1, RP11-420B22.2, B3GAT1, OMG, H1-5, RPL21P23, EIF4E2P1, H4C16,
AC093084.1, H2AC4, VPS13D, RP11-43D4.2, ERCC6L2, RP3-453I5.2, RP11-532F6.2, ZNF221, SPG11, PCNAP1, POU5F2, H4C6, ACAP2, RP11-307N16.6, TRPM7, VNN3P, RP11-201O14.1, H2BC3, SLCO4C1, GGNBP1, MTRNR2L13, PRR13P1, H1-4, TRIM17, DYNC2H1,
USP9X, RP11-5N19.3, RP11-673D15.7, APOBEC4, SPATA31G1, KATNBL1P2, IL7, MTRNR2L1, RP11-272L13.2, DNAH7, RP11-170N16.2, FAM204CP, TRIM33, TNPO1P1, DST, RP1-34B20.21, ZNF75A, PTPRQ, MIB1, RSU1P3, ZSCAN20, CTBP2P8, RLIM, UBR2, RPL17P17,
TEX35, COX6CP15, RP11-124L9.1, SLC4A7, LHFPL5, MKRN5P, RP1-27C22.1, ZNF417, ADGB, DPY19L1P2, ZNF808, ANKRD30BL, MGA, H2AC7, MTRNR2L12, HECA, GPR137C, CTB-20D2.1, H2BC13, AC006042.8, KRT18P31, ANKRD44, BAZ2B, VMP1, AC096921.2,
MTRNR2L8, NOTCH2, XRN1, KANSL1L, THADA, ZNF436, RP11-162A12.3, OR52D1, SNX30, RP5-916O11.3, RP11-19G24.2, RP11-351O1.4, FAM185A, CYP46A1, CTC-527H23.1, POFUT3, ANGPTL3, RP11-673D15.8, RP4-728D4.3, MS4A6A, RP11-613M10.8, BLID, RBMS3, OR7E2P, RP11-144O23.22,
OR7E13P, MCM9, RP11-430H12.2, HNRNPA1P68, RP11-454F8.2, FMO3, RBM15, RP11-445J14.1, FAM133CP, ANKAR, DOP1A, USP45, RP11-320P11.1, IGHV2-5, SNX2P2, BMS1P2, H2BC10, NEK10, DDX18P1, RGPD8, LRIG2, TULP4, KCND2, DPY19L1P1, NIP7P3
